Mycolate outer membrane
Homo sapiens, Enrichr library Jensen COMPARTMENTS

Set type: proteins located in a subcellular compartment
Resource: http://compartments.jensenlab.org/

Genes (78):
RBMS1, LARS1, ZDHHC17, MFAP2, C6, ALDH18A1, CD40LG, GDF15, PAPPA, GRHL3, LGALS13, PIGF, NUMBL, PVR, ADCY5, PMPCA, MPZL1, ATP5F1A, CKM, AFF2, RHCE, CFI, CLIC2, TBXAS1, TSPY10,
SERPINH1, FPR1, VPS26C, ADIPOQ, FLT1, NUTM1, PTPRE, ARHGAP9, SORBS1, PGF, FSTL3, PPP1R10, ADAM12, CSH1, CSH2, ESX1, SUB1, GLS2, TSPY1, ANGPT2, PTPN4, NAMPT, RHD, EDAR, ENG,
GRHL2, PLAC1, AKTIP, PLA2G2A, NOTCH1, ADIRF, AVIL, INHA, DHX9, SULT2A1, ARVCF, CAGE1, TMEM245, LSR, ELF3, SPAG17, GHR, ITPRID2, NFX1, AFP, OSCAR, RNF216, TNFRSF1A, NCAPG, PMPCB,
NVL, PAPPA2, AMH
